Organism: Homo sapiens
Source: ChEA3 tissue library, retina
Content: genes co-expressed with the factor in samples of this tissue

Co-expressed genes (300):
GJB2, CCL21, HCAR2, KRT5, TACSTD2, MMP10, CLCA2, APOD, KRT24, COL17A1, MYOC, DMRTA2, UPK1B, AQP5, KRT12, ADH7, ST14, CALML3, CRYBA1, CRYBB2, UPK3BL1, CRYBA2, LYPD3, CHI3L2, ANGPTL7,
PLA2G2A, SCEL, CRYGS, AQP7P5, APOBEC3A, CRYBA4, MUC21, MIP, HCAR3, IL1RN, GJB6, GJA8, BFSP1, SERPING1, S100A14, IGHV4-55, CSTA, LAD1, KERA, CRYBB3, CLCA4, ETNPPL, TMEM100, BFSP2, CEACAM6,
CRYBB1, GJA3, CHI3L1, HCG22, KIAA0040, GPR15LG, IL20RB, CLDN8, DSG1, LGALS7, LYVE1, KRT3, EHF, TMPRSS11D, IGHV1-58, ALOX15B, KRT13, MARCO, FAM3D, CALML5, MMP3, DSG3, ESRP1, EVPL, CEACAM5,
HSD11B1, TMEM114, CXCL17, S100A9, GNA15, GPHB5, VGLL1, RBBP8NL, TNS4, MPZL2, FABP5P7, VIT, LGSN, KRT14, LIM2, SLC34A2, RSPO4, CBLC, ALDH3A1, RARRES1, AL031664.1, TP63, SAA1, AEBP1, TMEM273,
ZNF750, RHOU, C1orf116, PTK6, OPTC, CRYGD, LGALS7B, CRYGB, TMPRSS4, GALNT3, CPAMD8, GJB5, CAMP, CAPNS2, OVOL1, FGFBP1, CFB, AQP3, OR7C1, MYH11, TSPAN1, CRNN, SERPINB3, RP11-511B23.4, LMX1B,
TGM1, IFITM1, TRAV28, KRT16P4, PLVAP, LY6D, SLC6A14, EMILIN2, XDH, SPRR3, FAM20A, CRCT1, FABP5, RP11-597M17.2, LENEP, OR4A16, SPRR2A, SPRR1A, MLANA, SPRR1B, KRT6A, KRT6C, MAFB, DEFB4A, SYNPO2,
MFSD6L, KRT6B, FMO2, CTC-518B2.8, SPRR2E, DEFB4B, EDN3, OR4A12P, TRBJ1-4, ADRA2A, IGHV3-65, KRT16, SPRR2D, IRF6, IGHV3OR16-8, MT1CP, PERP, CSF3, RP11-380D15.2, SCNN1A, RAB28P3, MSMB, ERICH5, TGFB3, SOX1,
SYT8, IRAG1, PITX2, TRIM29, PI3, CERS3, OTOP2, F5, RP11-96J19.1, UNC93A, ALDH1A1, SCARA5, KRT15, KRT17, ITGB6, SCUBE1, DSP, MT1A, KRTDAP, SLPI, CH17-212P11.5, AC007742.3, ELOCP26, RP11-483E23.5, TRAV8-4,
RGS2, DUOXA1, SAA2, GPR87, POU5F1P7, CRYGA, RNASEH2CP1, CXCL14, BICDL2, GRP, DSC3, KRT4, YWHAEP7, AGR2, DEFB1, HGD, PRYP4, AOC3, AL365273.1, BOLA3P2, IL20RA, DCN, CEACAM4, TRAV20, UGT1A3,
AOC2, CLDN17, RASSF5, PPP1R12B, SLC13A4, ATP6V1C2, RP11-123G9.1, CCL23, MOB1AP1, S100A2, SIGLEC1, B3GNT3, CHRM3, ANP32BP2, MRC1, F13A1, PRX, MMP27, IGHV1-45, CSRP2, SLURP1, P2RY14, CRISPLD2, FAT2, COMP,
SDR16C5, NTN1, SIGLEC7, KLF5, IRF4, TMIE, ELF3, VAMP8, LSP1, RP11-147B8.3, PRELP, ISLR, SPATA20P1, IVL, VCAM1, CCKAR, GPHA2, FOXC1, BOC, PROM2, HPGD, AC087499.9, SLAMF6P1, GBP2, EMP1,
RASSF6, CNFN, PPL, FMOD, MUC15, CRTAC1, CTD-2515C13.1, FKBP5, BCAS1, RP11-552J9.1, CYP1B1, COL21A1, TNFSF10, PPP1R1B, CH507-152C13.3, CYP4F32P, NECTIN4, TUBAL3, ZNF886P, NAMPT, SAT1, SPINK5, VAV3, KRT27, AC004006.2

Transcription factor: FOXE3 (forkhead box E3)
